# placental growth factor receptor activity

Organism: Gallus gallus
Source: Gene Ontology annotations
Aspect: molecular function
Evidence codes: IEA electronic annotation

Combining with placental growth factor (PlGF) receptor ligand and transmitting the signal across the plasma membrane to initiate a change in cell activity.

Genes annotated directly (1):
- FLT1 (fms related receptor tyrosine kinase 1): enables, IEA

Identifier: GO:0036332
Synonyms: placental growth factor-activated receptor activity; PlGF-activated receptor activity
Parent terms: is a transmembrane receptor protein tyrosine kinase activity
